# Glutamate Receptor Binding (GO:0035254)

Organism: Homo sapiens
Source: Enrichr library GO Molecular Function 2026
Set type: genes annotated to a Gene Ontology molecular function
Resource: http://www.geneontology.org/

Genes (25):
- DLG2 (discs large MAGUK scaffold protein 2)
- SRC (SRC proto-oncogene, non-receptor tyrosine kinase)
- DLG1 (discs large MAGUK scaffold protein 1)
- NSF (N-ethylmaleimide sensitive factor, vesicle fusing ATPase)
- IGSF11 (immunoglobulin superfamily member 11)
- SHANK1 (SH3 and multiple ankyrin repeat domains 1)
- SHISA6 (shisa family member 6)
- SQSTM1 (sequestosome 1)
- HOMER3 (homer scaffold protein 3)
- CAMK2A (calcium/calmodulin dependent protein kinase II alpha)
- HOMER2 (homer scaffold protein 2)
- HOMER1 (homer scaffold protein 1)
- PTK2B (protein tyrosine kinase 2 beta)
- SHANK2 (SH3 and multiple ankyrin repeat domains 2)
- CDK5 (cyclin dependent kinase 5)
- NETO2 (neuropilin and tolloid like 2)
- AKAP5 (A-kinase anchoring protein 5)
- SHANK3 (SH3 and multiple ankyrin repeat domains 3)
- GNAS (GNAS complex locus)
- SYNDIG1 (synapse differentiation inducing 1)
- DLG4 (discs large MAGUK scaffold protein 4)
- DLG3 (discs large MAGUK scaffold protein 3)
- NETO1 (neuropilin and tolloid like 1)
- SHISA7 (shisa family member 7)
- HIP1 (huntingtin interacting protein 1)
